Cell type: Classical dendritic cell b(cDCb), Eye
Species: Homo sapiens
Database: CellMarker 2.0
Papers: Intraocular dendritic cells characterize HLA-B27-associated acute anterior uveitis. eLife 2021 (PMID 34783307)
Tissue: Eye
Condition: normal

Marker genes (2):
- CLEC10A (C-type lectin domain containing 10A): experiment (PMID 34783307)
- MRC1 (mannose receptor C-type 1): experiment (PMID 34783307)
